Gene set: Encephalomalacia
Species: Homo sapiens
Database: Harmonizome dataset DISEASES Text-mining Gene-Disease Association Evidence Scores 2025
Set type: disease
Association: gene-disease associations from automated text-mining of biomedical literature
Measurement: association by text-mining

Genes (244):
MBP, OLIG2, IL6, IL1B, MOCS1, MOCS2, CNP, SUOX, GFAP, CRP, AIF1, EPO, TNF, GPR17, OLIG1, MOCS3, S100B, BDNF, COL4A1, CASP3, GALC, CXCL8, RBFOX3, IGF1, GPX4,
IL10, CD68, ABCB10, TLR4, COL4A2, SLC1A2, LTF, IFNG, PLP1, ALB, MAG, PLAT, F2, MOG, INS, PVALB, IL1A, SLC19A3, NES, CPVL, FGF2, PDGFRA, PXDNL, PXDN, POMC,
APP, EARS2, GPX6, GPX3, GPX8, GPX7, GPX5, GPX2, SCN1A, CDKL5, SLC12A5, GRIN2B, OXT, ITK, CNTF, CKM, ENO2, CKB, EPOR, CKMT2, CKMT1B, CD4, FGR, TGFB1, DCX,
GMDS, GPT, SOX10, CP, PGF, F3, GDNF, SLC1A3, GSR, CALB1, CCL2, ACSL4, PLEKHB2, GRIN2A, KCNQ2, SHH, NKX2-2, ACTB, IL4, MTHFR, STXBP1, ALOX15, MYT1, HIF1A, OCLN,
ABCC8, IL17A, SLC12A2, POLG, LOX, LPCAT3, PTGS2, TLR2, EPRS1, PTPRC, KCNT1, MAP2, SPAST, OXTR, MAGEA8, CD8A, NGF, TFRC, MOBP, CNTNAP2, GAD1, NOS3, HMOX1, TIMP1, IREB2,
OPALIN, IL2, CYCS, SZT2, MTOR, AKT1, CSF3, EGF, SYP, CCL3, SCN8A, GRIN3A, ALG13, GPHN, SLC25A22, SCN2A, ATP5MC3, SLC7A11, BAX, SLC11A2, ITGAM, HSD11B2, MMP8, IL18, PPP1R21,
SLC1A1, GRIA4, GPT2, APOE, ACE2, CD34, HVCN1, GAPDH, CCL4, DES, PMM2, NEFL, CXCL1, PC, EMC2, MECP2, EDN1, TTN, HIBCH, ACSF2, AOX1, AP4B1, CACNA1A, MMP9, MAGEA12,
ATL1, STEAP3, NOS1, NFKB1, GAMT, CCL5, CEBPD, GNB1, AP4S1, BTD, MYRF, NTF3, RPL8, GRIN2C, CARS1, PDHA1, LINGO1, NEFH, CXCL10, GRIN1, RELN, IGFBP1, FN1, HP, PURA,
CARS2, TBR1, IL13, TLR3, RANBP2, FGF13, PPP2R1A, PNPO, FTH1, ARSA, SYN1, AP4M1, JUN, CYREN, GABRB3, MAGEA9B, CPLX3, FGF7, MAPK3, ENG, NCAM1, LGI1, AMPD2, NR3C1, CSF2,
MAGEA9, PRRT2, LAS1L, CTNNB1, GAD2, XDH, PAX6, PNMA2, BCL2, FOXRED1, DNAH8, RIPK1, PDHX, CS, ALDH7A1, HGF, SERPINC1, NFE2L2, GCDH
